abnormality of the thyroid gland
Homo sapiens, Harmonizome dataset HPO Gene-Disease Associations

An abnormality of the thyroid gland. (Human Phenotype Ontology, HP_0000820)

Link: http://compbio.charite.de/hpoweb/showterm?id=HP:0000820
Set type: phenotype
Association: gene-phenotype associations by mapping disease genes to disease phenotypes
Measurement: association by data aggregation

Genes (176):
ABCC6, ACP5, ADA, AKT1, ALMS1, APC, ARNT2, ARVCF, BAZ1B, BIRC3, BMP4, BUB1, BUB1B, BUB3, C1S, CCBE1, CCDC6, CDC73, CDKN1A, CDKN1B, CDKN2B, CDKN2C, CEP57, CHD7, CISD2,
CLIP2, COMT, CP, CTNS, DCLRE1C, DICER1, DIO1, DUOX2, DUOXA2, ECE1, EDN3, EDNRB, EFEMP2, EIF2AK3, ELN, EYA1, FBLN5, FLCN, FLII, FMR1, FOXE1, FOXI1, FOXP1, FOXP3, FUCA1,
GABRD, GATA1, GDNF, GLI3, GLIS3, GNAS, GOLGA5, GP1BB, GTF2I, GTF2IRD1, HBB, HESX1, HIRA, HNF1B, HPD, HSD17B3, IDH1, IDH2, IL2RG, IL7R, INSR, IYD, JAG1, KAT6B, KCNAB2,
KCNJ10, KISS1R, KLLN, KMT2D, L1CAM, LEPR, LHX3, LHX4, LIFR, LIG4, LIMK1, LRBA, LRP4, MALT1, MEN1, MINPP1, MLH1, MSH2, MSH6, MT-CO1, MT-CO2, MT-CO3, MT-ND1, MT-ND4, MT-ND5,
MT-ND6, MT-TF, MT-TH, MT-TL1, MT-TQ, MT-TS1, MT-TS2, MT-TW, NCOA4, NIN, NKX2-1, NKX2-5, NPHS1, NRAS, NRTN, NSDHL, NTRK1, PAX8, PCM1, PDE4D, PIK3CA, PLCG2, PMM2, PMS2, POLR1C,
POLR1D, POU1F1, PRDM16, PRKAR1A, PROP1, PTEN, RAB40AL, RAG1, RAG2, RAI1, RET, RFC2, RMRP, SALL1, SCN4A, SDHB, SDHC, SDHD, SEMA3E, SETBP1, SHH, SKI, SLC16A2, SLC26A4, SLC5A5,
SOX3, STAT3, TBL2, TBX1, TCOF1, TF, TG, THRA, THRB, TPO, TRH, TRHR, TRIM24, TRIM33, TSC1, TSC2, TSHB, TSHR, TWNK, UBR1, UFD1, VIPAS39, VPS13A, VPS33B, WFS1,
WRN
